# scaffold protein binding

Organism: Xenopus tropicalis
Source: Gene Ontology annotations
Aspect: molecular function
Evidence codes: IBA biological aspect of ancestor

Binding to a scaffold protein. Scaffold proteins are crucial regulators of many key signaling pathways. Although not strictly defined in function, they are known to interact and/or bind with multiple members of a signaling pathway, tethering them into complexes.

Genes annotated directly (1):
- tcof1 (Treacher Collins-Franceschetti syndrome 1): enables, IBA

Identifier: GO:0097110
Parent terms: is a protein binding
